GO term: asparaginase activity
Species: Danio rerio
Database: Gene Ontology annotations
Description: Catalysis of the reaction: L-asparagine + H2O = L-aspartate + NH4+.
Identifier: GO:0004067
Parent terms: is a amidase activity
Aspect: molecular function
Evidence codes: IBA biological aspect of ancestor; IEA electronic annotation; ISS sequence or structural similarity

Genes annotated directly (4):
- aspg (asparaginase homolog (S. cerevisiae)): enables, IEA; IBA
- asrgl1 (asparaginase and isoaspartyl peptidase 1): enables, IEA; ISS; IBA
- si:ch211-256m1.8 (si:ch211-256m1.8): enables, IEA
- si:dkey-103j14.5 (si:dkey-103j14.5): enables, IEA
